Organism: Mus musculus
Source: miEAA, GO Annotations indirect mature

microRNAs (4):
- mmu-miR-17-5p
- mmu-miR-301b-3p
- mmu-miR-425-5p
- mmu-miR-7b-5p

microRNA set: G protein-coupled GABA receptor complex (GO:1902712)
